spondylometaphyseal dysplasia with corneal dystrophy
Xenopus laevis, Alliance of Genome Resources disease annotations

A spondylometaphyseal dysplasia characterized by spondylometaphyseal dysplasia and corneal dystrophy that has material basis in homozygous or compound heterozygous mutation in the PLCB3 gene on chromosome 11q13.1.

Identifier: DOID:0112303
Synonyms: PLCB3-RELATED CONDITION; SMDCD
Parent terms: is a autosomal recessive disease; is a spondylometaphyseal dysplasia; is a corneal dystrophy
Evidence codes: IEA electronic annotation

Associated genes (1):
- plcb3.L (phospholipase C beta 3 L homeolog): implicated via orthology, IEA based on PLCB3 (Hsa)
